# Prestwick_919

Organism: Homo sapiens
Source: DSigDB
Evidence: PubChem bioassay activity

Targets (1):
- ABCB1 (ATP binding cassette subfamily B member 1)
